Organism: Homo sapiens
Source: Enrichr library Orphanet Augmented 2021
Set type: genes associated with a disease
Resource: http://www.orphadata.org/

Genes (102):
- CFAP97 (cilia and flagella associated protein 97)
- KIF3A (kinesin family member 3A)
- PAQR3 (progestin and adipoQ receptor family member 3)
- MRPL19 (mitochondrial ribosomal protein L19)
- TRIM37 (tripartite motif containing 37)
- PTCD2 (pentatricopeptide repeat domain 2)
- SSX2IP (SSX family member 2 interacting protein)
- PALS2 (protein associated with LIN7 2, MAGUK p55 family member)
- KCNIP4 (potassium voltage-gated channel interacting protein 4)
- OSGEPL1 (O-sialoglycoprotein endopeptidase like 1)
- DCAF17 (DDB1 and CUL4 associated factor 17)
- SMARCAD1 (SNF2 related chromatin remodeling ATPase with DExD box 1)
- KLHL23 (kelch like family member 23)
- MSH2 (mutS homolog 2)
- BRMS1L (BRMS1 like transcriptional repressor)
- STAU2 (staufen double-stranded RNA binding protein 2)
- SNAPC3 (small nuclear RNA activating complex polypeptide 3)
- HLTF (helicase like transcription factor)
- MATR3 (matrin 3)
- KBTBD6 (kelch repeat and BTB domain containing 6)
- RPRD1A (regulation of nuclear pre-mRNA domain containing 1A)
- COX11 (cytochrome c oxidase copper chaperone COX11)
- OPA1 (OPA1 mitochondrial dynamin like GTPase)
- PREPL (prolyl endopeptidase like)
- ORC3 (origin recognition complex subunit 3)
- NAE1 (NEDD8 activating enzyme E1 subunit 1)
- NAA25 (N-alpha-acetyltransferase 25, NatB auxiliary subunit)
- PMS1 (PMS1 homolog 1, mismatch repair system component)
- ZZZ3 (zinc finger ZZ-type containing 3)
- LMBR1 (limb development membrane protein 1)
- UCHL5 (ubiquitin C-terminal hydrolase L5)
- GNPDA2 (glucosamine-6-phosphate deaminase 2)
- DCUN1D4 (defective in cullin neddylation 1 domain containing 4)
- TBC1D19 (TBC1 domain family member 19)
- NARS2 (asparaginyl-tRNA synthetase 2, mitochondrial)
- EPRS1 (glutamyl-prolyl-tRNA synthetase 1)
- CEP97 (centrosomal protein 97)
- METTL15 (methyltransferase 15, mitochondrial 12S rRNA N4-cytidine)
- LANCL1 (LanC like glutathione S-transferase 1)
- LRRC40 (leucine rich repeat containing 40)
- RLIG1 (RNA 5'-phosphate and 3'-OH ligase 1)
- AASDHPPT (aminoadipate-semialdehyde dehydrogenase-phosphopantetheinyl transferase)
- CSTF3 (cleavage stimulation factor subunit 3)
- KLHL7 (kelch like family member 7)
- HBS1L (HBS1 like translational GTPase)
- NCBP1 (nuclear cap binding protein subunit 1)
- WDR12 (WD repeat domain 12)
- ADAM22 (ADAM metallopeptidase domain 22)
- NUP133 (nucleoporin 133)
- TAF9B (TATA-box binding protein associated factor 9b)
- INTS2 (integrator complex subunit 2)
- TRUB1 (TruB pseudouridine synthase family member 1)
- U2SURP (U2 snRNP associated SURP domain containing)
- RPE (ribulose-5-phosphate-3-epimerase)
- ZRANB3 (zinc finger RANBP2-type containing 3)
- RAD54B (RAD54 homolog B)
- PPAT (phosphoribosyl pyrophosphate amidotransferase)
- MRPL42 (mitochondrial ribosomal protein L42)
- USP45 (ubiquitin specific peptidase 45)
- CNOT7 (CCR4-NOT transcription complex subunit 7)
- NDUFS1 (NADH:ubiquinone oxidoreductase core subunit S1)
- NAA35 (N-alpha-acetyltransferase 35, NatC auxiliary subunit)
- ANKRD26 (ankyrin repeat domain 26)
- MBLAC2 (metallo-beta-lactamase domain containing 2)
- SLC39A10 (solute carrier family 39 member 10)
- R3HDM1 (R3H domain containing 1)
- BBS7 (Bardet-Biedl syndrome 7)
- ARL6 (ARF like GTPase 6)
- PRMT3 (protein arginine methyltransferase 3)
- RPGRIP1L (RPGRIP1 like)
- ZNF138 (zinc finger protein 138)
- FBXO22 (F-box protein 22)
- NEK1 (NIMA related kinase 1)
- PARG (poly(ADP-ribose) glycohydrolase)
- OLA1 (Obg like ATPase 1)
- FARSB (phenylalanyl-tRNA synthetase subunit beta)
- MTREX (Mtr4 exosome RNA helicase)
- HOMER1 (homer scaffold protein 1)
- KIAA1586 (KIAA1586)
- ZNF770 (zinc finger protein 770)
- TRMT11 (tRNA methyltransferase 11)
- ZFR (zinc finger RNA binding protein)
- GUF1 (GTP binding elongation factor GUF1)
- ANKRD46 (ankyrin repeat domain 46)
- OTUD6B (OTU deubiquitinase 6B)
- CLASP2 (cytoplasmic linker associated protein 2)
- MRPS30 (mitochondrial ribosomal protein S30)
- CAND1 (cullin associated and neddylation dissociated 1)
- LARS1 (leucyl-tRNA synthetase 1)
- SCAMP1 (secretory carrier membrane protein 1)
- CAMKMT (calmodulin-lysine N-methyltransferase)
- LRPPRC (leucine rich pentatricopeptide repeat containing)
- SLC30A9 (solute carrier family 30 member 9)
- GLMN (glomulin)
- NUDT21 (nudix hydrolase 21)
- PHF6 (PHD finger protein 6)
- GCFC2 (GC-rich sequence DNA-binding factor 2)
- DNM1L (dynamin 1L)
- EFCAB7 (EF-hand calcium binding domain 7)
- DNAJC24 (DnaJ heat shock protein family (Hsp40) member C24)
- ATAD1 (ATPase family AAA domain containing 1)
- PTCD3 (pentatricopeptide repeat domain 3)

Gene set: 2p21 microdeletion syndrome without cystinuria ORPHA:369881
